GO term: monoatomic cation homeostasis
Species: Canis lupus familiaris
Database: Gene Ontology annotations
Description: Any process involved in the maintenance of an internal steady state of monoatomic cations within an organism or cell. Monatomic cations (also called simple cations) are cations consisting of exactly one atom.
Identifier: GO:0055080
Parent terms: is a monoatomic ion homeostasis
Child terms with annotated genes: regulation of pH (64); magnesium ion homeostasis (8); intracellular monoatomic cation homeostasis (289); copper ion homeostasis (6); manganese ion homeostasis (4); calcium ion homeostasis (143); potassium ion homeostasis (24); sodium ion homeostasis (22); multicellular organismal-level iron ion homeostasis (6)
Aspect: biological process
Further genes annotated only to more specific terms: 327
Evidence codes: IBA biological aspect of ancestor; IEA electronic annotation

Genes annotated directly (1):
- UNC80 (unc-80 homolog, NALCN channel complex subunit): involved in, IBA; IEA

Genes annotated directly: involved in, IEA (4):
- FBXL5 (F-box and leucine rich repeat protein 5)
- HAMP (hepcidin antimicrobial peptide)
- WNK1 (WNK lysine deficient protein kinase 1)
- TRPM7 (transient receptor potential cation channel subfamily M member 7)
